Organism: Homo sapiens
Source: ChEA3 tissue library, breast
Content: genes co-expressed with the factor in samples of this tissue

Co-expressed genes (300):
LY6K, TGFBI, SERPINE1, FMN2, PAQR5, ITGA5, GJC2, ANXA2, LGALS1, FSTL3, FOXD1, SNAI2, COPS8, MT1E, KRT34, DNER, TPM2, CADM3, SLC16A3, SLC9B2, FOXL1, TRNP1, FSCN1, CAV1, CH507-42P11.2,
S100A3, RGS20, PLIN3, AC004231.7, HSF2BP, MT2A, TWIST2, GBE1, DSEL, PON2, PLOD2, TLCD3A, P4HA2, GPR17, TMEM256-PLSCR3, PINK1, AVEN, GALNT1, OPN3, C1QL1, IL18, NNMT, DLK2, FHL2, BMAL1,
PRKAG2, CAVIN3, ANGPTL4, EPS8, ARSJ, AVPI1, KDSR, SGCB, ROS1, TUBB6, CDH2, ABLIM3, ADAM21, TBC1D19, RP11-411G2.1, MARVELD1, NKX2-5, KRT81, PORCN, PROCR, PDIA5, RAB34, SERPINB8, PLD5, CA9,
ELL2, ARL2BP, NID2, MN1, TMX3, KCTD4, COL11A1, BNC1, COL4A6, TMTC1, IGFBP6, TSPO, GLIS1, IRX2, S100A10, RAET1E, SMOC1, CCDC68, IL20RB, GALNT2, BMP1, NDEL1, PLEK2, INSC, FADS3,
PRR5L, TNFRSF10D, TNS4, EHD2, DUSP7, RP11-1079J22.1, COL7A1, C8orf58, CFH, SNX7, SLC20A1, ERCC1, HOXA1, ADH5, SLC16A1, FBLN1, TRPC1, BBS7, SLC4A4, PDLIM4, TSLP, CD109, DUSP23, UQCRC1, SHC1,
MCF2, CMKLR2, DZIP1, TNFRSF1A, IGF2BP2, ANKRD2, MRPS6, NUDT11, PXDC1, KRT7, PDLIM2, HS3ST3A1, GLIPR1, POGLUT2, FTSJ1, ANXA8, DKK2, NMU, GADD45A, CCDC51, HYCC1, GJB5, CARS2, FN1, WBP1LP2,
STX2, FKBP7, F3, FSTL1, PLXNA2, CDH13, RRAS2, MT1X, CTB-60B18.15, CGB8, EVA1A, SEPTIN10, DSE, VGLL3, EOGT, FKBP14, LPAR4, DDIT4, KCTD9, AC226119.4, COTL1, EFEMP1, S100A2, PHLDB2, EXTL2,
INPP1, PMM1, CALD1, PAMR1, CLMP, CBR1, HHIP, AIDA, CNTNAP3P2, CLIC4, TNFRSF12A, CLTB, CTB-60B18.6, DNAJB4, AK4P1, ABCB10, UCN2, GPR87, RTN4, AREG, FERMT2, JAZF1, HOXA4, AHNAK2, AKR1B1,
CALU, ARV1, SERPINB5, DIXDC1, CTB-60B18.23, RTTN, TGFBR2, MANF, EXT2, GSTP1, IKBIP, RTN1, KRTAP1-5, POLR2L, LAMB1, GNA15, TBC1D2, FKBP5, GLS, NAA80, SUGCT, BICC1, VPS4B, ZKSCAN8P1, B3GNT5,
MYO1E, EFNB2, NCS1, PXN, HNRNPA1P33, ETHE1, SULT1E1, FH, TFB2M, FAS, SLC6A15, PRR16, RRAGA, FHL3, HTRA1, CHSY3, DCBLD1, GCNT1P4, ANXA8L1, KLF5, SCPEP1, FERMT1, GNPDA2, CRIM1, PRSS21,
PLAGL1, ACOT7, DEPDC7, YIPF5, CGB5, GPX8, LAMC1, LTBP1, KCTD11, TTLL11, GNG12, CHST3, FAM167A, SGMS2, SHISAL1, CD59, MYC, DUSP14, ZSCAN23, SGK1, YBX3, SCARA3, PGAP4, NDFIP2, MAPK12,
RHEBP2, PGM1, RPL22L1, EMP1, PPP3CC, IRX4, LRRC42, EMC7, ALDH3B1, FBLN5, MAP2K1, NPC2, GLRX3, NUMBL, NAV1, APOBEC3C, NCLN, PAM, LAMB3, GPR176, TNFAIP1, IRX2-DT, ABI3BP, EFNB1, UGP2

Transcription factor: FOXC2 (forkhead box C2)
